# BL5423 (ERCC3)

Organism: Homo sapiens
Source: Harmonizome dataset NURSA Protein Complexes
Set type: protein complex
Association: protein-protein complex associations by identification of protein in complex recovered using IP-MS
Measurement: protein complex by immuno-precipitation followed by mass spectrometry

Genes (348):
TUBB7P XPO1 DDX46 WEE1 ZNF148 GTF3C1 HMBOX1 GCN1 CDC42EP4 MED13L KIF22 E2F7 HNRNPR ACTL6A ZC3HC1 UBA5 DCTN2 TLN1 MARK2 YWHAB HNRNPLL SET PRPF19 MTA3 FUBP1
SMARCE1 KDM1A SEC24C DDX3Y PDS5A CAND1 CKAP5 EEF1G CNN2 HLTF CDC42BPA TTK TOP2A RACGAP1 NFATC2IP COIL DDX39A PDIA6 HNRNPH2 CCAR1 EWSR1 RFC1 MAP1S KIF13A IPO4
DDX47 EEF1A2 HSP90AA1 MAD1L1 RPRD2 PCBP2 SEPTIN7 UNC45A ANLN RRM2 DAB2 PTBP2 HNRNPK MED4 MED16 RUVBL1 ARHGEF1 CDC7 DDX5 SEPTIN9 PPP1R10 EEF1A1 PIAS2 RFC4 GGA2
CCT7 TUBA3E HDLBP TRRAP VAT1 NSD3 RIF1 DMAP1 MAP7 TUBB6 ANXA2 CDK9 AHSA1 MED12 CUX1 SYMPK KHSRP IPO7 SEPTIN6 NELFA PFKP SMARCD1 SFPQ MSH6 SEC23A
EIF4A2 RFC5 BAG6 TUBB2A HSPA1L UBA1 TANC1 MYL12A TP53BP1 MYH9 KIFC3 WRNIP1 TAF4B TPI1 KIFC1 DYNC1I2 DNM2 GTF2I HSP90AB1 PTBP1 SMC2 REV1 CNOT1 NCAPD3 DYNC1LI1
ARHGAP1 EIF4A3 KPNB1 COPB1 RPS27A ART3 MRGBP PHGDH MDC1 NACC1 TOP2B NACA SMC3 PUF60 ACTN4 RANBP2 GATAD2B NELFB DNM3 POLD1 CCT3 NIBAN2 NELFCD KNSTRN ZBTB2
H2AC7 SLC27A6 MED17 MED9 DLAT KIF11 FIP1L1 RBBP7 TKT CPSF6 RPL7A DIDO1 XRCC6 POLDIP3 CEP170 PLIN3 CCT2 TAGLN3 TRIM28 MATR3 CCT8 KIF23 MAP2K7 MED23 PGK1
EP400 PICALM SMARCC2 NUP153 MOB1A DDB1 KPNA2 EPB41L2 NR2F6 TPX2 RCOR1 MED14 ENO1 RBBP4 CDC42BPB SUMO1 RXRB KIF2C KHDRBS1 DDX17 RBM39 WAPL NXF1 AHNAK CCT4
PIAS4 TRIP13 HSPD1 LMNA DDX3X MYL6 PACS1 PRDX6 API5 DCD HUWE1 PRPF8 CNOT7 DIAPH3 PRC1 GTF3C4 ZC3H14 HNRNPM MBD3 MKI67 RPS16 RAN H2BC10 DYNC1H1 KPNA1
TBL1Y ATXN10 MTA2 PDCD10 CTNND1 REL RUVBL2 RPL21 UBAP2L DSP TBC1D15 SEC31A HAPLN4 GTF3C3 HCFC1 SAR1A CLASP1 TUBB4B RCC1 DYNC1LI2 MAGED2 DDX19A LAS1L ARF6 PRDX1
RCN1 EIF4G1 MTA1 CCT6A RPA2 GTF2H4 ALDOA ACTG1 RFC3 HSPA1B TCOF1 PPIA NUMA1 CCAR2 UBE2K CHD4 TPR GAPDH ARID1A HSPA5 FKBP15 PHF8 CCT5 HSPA2 MTBP
GTF3C5 CNOT2 CREBBP TARDBP CLASP2 TCP1 MRTFB GPI TRIM21 HSPA8 RGPD3 NONO RPL7 COPG1 TUBAL3 MED21 HELLS TUBA1B SMARCA4 SEPTIN10 HSP90B1 C4B RAVER1 PLA2G4A RANGAP1
PDCD6IP CSE1L SQSTM1 ACTG2 EIF4A1 IQGAP1 DNAJA1 MED24 ARMC7 HNRNPU TBL1XR1 SMC1A AMBRA1 DYNLL2 PCBP1 RPA1 MED1 IPO5 SEPTIN2 PKM GATAD2A NUDC YWHAE LRRC40 ACTC1
HSPB1 TUBA1C WAC TUBB VIM RPL22 DNM1L DIAPH1 SCAF4 HSPA6 SHOC2 HDAC1 PUM1 CNOT10 NDRG1 PARP1 ACTR5 SP1 EIF3F GARS1 MED20 RPL11 PLOD2
